# Uncharacterized tom40 paralog (TOMM-U40)

Organism: Drosophila melanogaster
Source: FlyBase gene groups

Members (1):
- CG4520 (uncharacterized protein)

Identifier: FBgg0002071
Parent terms: subgroup of Translocase of outer mitochondrial membrane complex subunits (TOMM-C)
